Disease: mitochondrial complex IV deficiency nuclear type 1
Species: Homo sapiens
Database: Alliance of Genome Resources disease annotations
Description: A COX deficiency, benign infantile mitochondrial myopathy that has material basis in homozygous or compound heterozygous mutation in the SURF1 gene on chromosome 9q34.2.
Identifier: DOID:0070491
Synonyms: MC4DN1
Parent terms: is a autosomal recessive disease; is a COX deficiency, benign infantile mitochondrial myopathy
Evidence codes: IAGP association of genotype and phenotype; IEA electronic annotation

Associated genes (1):
- SURF1 (SURF1 cytochrome c oxidase assembly factor): implicated via orthology, IEA based on Surf1 (Dme) | implicated, IAGP
